membrane depolarization during action potential
Drosophila melanogaster, Gene Ontology annotations

The process in which membrane potential changes in the depolarizing direction from the negative resting potential towards the positive membrane potential that will be the peak of the action potential.

Identifier: GO:0086010
Parent terms: is a membrane depolarization; part of action potential
Aspect: biological process
Evidence codes: IBA biological aspect of ancestor

Genes annotated directly (3):
- Ca-alpha1T (Ca[2+]-channel protein alpha[[1]] subunit T): involved in, IBA
- NaCP60E (Na channel protein 60E): involved in, IBA
- para (paralytic): involved in, IBA
